Organism: Homo sapiens
Source: miEAA, NPInter mature

microRNAs (1):
hsa-miR-744-3p

microRNA set: WIPF3
